# hsa-miR-20b-5p (part 2 of 3)

Organism: Homo sapiens
Source: DIANA-TarBase v9

Targets supported by HITS-CLIP, PAR-CLIP, continued:
NSD2, YLPM1, CCSER2, ATP2B1, TWF1, MOB3A, FAM135A, ERO1A, CCNT1, NEDD9, FAM171A1, BPTF, TXNDC5, DIAPH1, DARS1, SAMTOR, RGL1, SHOC2, SLMAP, GSK3B, IER3IP1, PTPN12, BAX, UBFD1, MDM2,
TIMM23B, BUB1, MGA, CALM2, SRGAP2, PDPR, HIPK1, MACF1, MPHOSPH8, KDM4C, DICER1, SLC66A3, SLF2, QKI, ROCK2, AGPAT5, YWHAZ, ERBIN, AJUBA, NUP35, MAPRE1, SPCS3, CAMK2G, BTAF1, IRS1,
CDKL5, ITGA6, ATL2, GPSM2, TXNIP, LIF, PURA, ERF, ZNF566, CDK6, WEE1, RWDD1, SP1, PXN, SCN2A, MANSC1, ZNF770, HP1BP3, CDC23, CAND1, LHFPL2, ADAM9, MAP3K7, CHKA, NPHP3,
ZHX1, YY1, BRK1, ASH1L, IER3, ZNF121, IKZF5, RYBP, SSH2, ACTN1, SIK2, PIKFYVE, SELENOF, ACTR2, ITGA2, ZDHHC20, PCCB, HPS5, EIF4EBP2, SMG7, PRRG1, SMARCC2, B2M, ATP11B, SAMD1,
F3, ADNP2, STARD4, COMMD8, SMIM7, ADD1, HS2ST1, FAM228B, EDEM3, NKTR, ZNF362, MAP4K5, TMEM43, SPATA7, PTPN4, RSPRY1, GAB1, OCRL, CDC50A, SCAF8, UBN2, KCMF1, STYX, CIT, RAPGEFL1,
POFUT1, FOXJ3, UBE2B, KLHL36, LCLAT1, HMG20A, RPS6KB1, RFXAP, ITSN2, TTC39B, ZCCHC24, DNAJC28, TTC17, COA5, FURIN, TMX3, RC3H1, EPHA2, PRRC1, FN1, PLPP1, WASF3, KLHL2, SCAF11, ARFGEF2,
PAN3, RELCH, PGAP1, KLF3, TMEM33, SLC30A7, FNBP1L, ABCD2, GOLGA1, KLHDC10, ABCE1, MED13, AMMECR1L, DENND1B, ADIPOR1, FMNL2, EP300, EFCAB14, SLC22A23, NECAP2, MSL2, MAP3K14, NRIP1, PHC3, SLC6A8,
GRSF1, GNA12, HSDL1, CCND1, PGGT1B, MT-CO2, LTN1, LDB2, ENPP5, ERMP1, SYT16, ICMT, ATG14, DERL1, SREK1IP1, EAPP, CARNMT1, PTGR3, TET1, ENSG00000241489, HECTD4, RAP2B, RRM2B, LDB1, SDAD1,
USP12, PDGFB, PAFAH1B1, ZFYVE21, FBXL7, NUDT3, MRPS16, BECN1, ATMIN, WAPL, FADS2, PDCD10, RMDN3, GRN, MYL6, CPSF2, SPTY2D1, SETD2, PICALM, ITGB8, GPNMB, PRSS8, CD164, TMEM131L, CDC123,
PRUNE1, ABHD2, HMCES, XIAP, OGA, ASAP1, LARP4B, KNTC1, SOCS4, SYNE1, ADARB1, STAT1, IFIT1, PLEKHA1, RAB10, BCL2L11, HIPK3, PSMB1, PDXK, PATL1, DCAF7, SUB1, FOXK2, ZC3H13, SEPTIN2,
MAP3K9, STX12, SLC31A1, ZBTB38, TRAM1, MBTPS2, LDLR, GID4, ABR, PPM1D, WDFY3, SKIL, CAPZA1, LAMC1, ATXN7L3B, NAP1L1, NHSL3, DNAJC27, CNOT8, LRP6, HIPK2, ZRANB1, NOP9, KIF23, PTPN18,
ELMOD2, MBP, WDR45B, STK38, IFI44L, UMPS, ZNF664, STAT3, CLDND1, NUP88, RPS27A, STXBP5, DNM1L, CEBPZ, RBM34, PELO, PROSER3, RAB8B, BTBD3, ANKHD1-EIF4EBP3, RBP1, DNAJC5, EPRS1, TPD52L2, TP53INP1,
ACAD8, MEAF6, FGD4, SLC35B2, YWHAG, SF3B1, MYO5A, GABPB1, ZBTB43, ZNF451, LMNB1, WDR1, PPA1, C5orf15, DHX40, SGTB, SMAD5, NR2C2, ZUP1, CDS2, SYNRG, KIF3B, SMARCAD1, KLF11, TCERG1,
CDC73, CPSF3, DIDO1, BTF3L4, RNFT2, MICB, ZNFX1, UNKL, ZFC3H1, MARS2, DNAJC13, CUX1, ACSL4, MIER3, MTCL2, USP46, SLC5A3, DPY19L4, ATP1A1, SOD1, RFFL, LRCH1, SNX27, SNRNP48, PANX1,
DYNLL2, GCC2, MYO10, DCTN5, MYO18A, CALCOCO2, TBCEL, NRAS, NDC1, ATE1, CSNK1G1, CDKN2AIP, VPS35, RAB23, BIRC5, WIPF2, BRI3BP, CALCRL, PDIA3, PPP4R3B, RIT1, PSMA1, CEP20, CHORDC1, RPL19,
CHD7, SREBF1, HERPUD1, MXI1, FYCO1, TMEM138, SEC23A, FAABTP, ZBTB6, FZD3, ATG9A, LIMK2, DLD, HAPSTR1, EP400, SOWAHC, GARS1, NSMAF, ATF1, ZBTB7A, TMEM209, FSTL5, RABGAP1, LSM14B, MED14,
UBAC2, BRWD1, BUB3, RPL14, SYAP1, RETREG3, GNAI3, DDX6, PTGR1, G3BP2, ATP6AP2, PSMD11, RRM1, MT-CO3, TRIP10, CREB3L2, NT5C2, CEMIP2, TP53BP1, RAPGEF1, RAPH1, C6orf120, ARL5B, MTX3, LOC128125822,
METTL14, G2E3, ZFAND6, DNAJA2, TASOR, ZNF12, TMEM167A, RNF139, EPB41L4B, LRRC8A, AKAP9, CPEB2, CDK12, NUP50, ARPP19, PTBP2, TIAL1, POLR1A, PBXIP1, ANXA7, ASB1, FKTN, RAB14, VPS4B, SCAMP2,
TSR1, DNMT1, MAPK1, KIF5A, SLC38A2, VKORC1L1, MED7, PDE8A, DENND4A, UBE2J1, CHCHD1, PARG, SSX2IP, ANXA2, SYT4, PPP2R1B, THAP6, TMEM59, SEC24C, ASPM, RSBN1L, CXCL8, SCML1, TMBIM6, EIF4A2,
FBH1, DDX21, LYRM7, TOPORS, PWWP3A, PPP1R15B, LASP1, CAPRIN2, REV3L, EPN1, DCAF12, CRTC3, SNX3, AFF4, AP2B1, DYNC1H1, SEC23IP, NUCKS1, TRNP1, SEC61B, RAB22A, SEMA4A, MED13L, BTN3A1, STIM2,
NCOA3, JKAMP, RER1, TAX1BP1, RORC, ADAR, CASP3, CNOT9, CTSS, SND1, IL6ST, KAT6A, SLC4A1AP, ZBTB44, EFR3A, SYNCRIP, PEX5L, SUDS3, COPB1, CX3CL1, CYB5B, MARK3, TASOR2, CNOT4, HNRNPDL,
AARS1, RPN1, CREB1, HDIP1, PRKAR1A, YTHDF1, FOXK1, ZFP92, ARHGEF12, PPP2CA, GCH1, EMSY, RBM33, CREBL2, CASP8, FAT4, FKBP10, RANBP6, DCP2, MBTPS1, NFIA, FUBP1, SCCPDH, ZC3H14, CDK13,
DPYSL2, DDX5, PPP1R21, SLC35D1, DNAJC3, SIPA1L1, ZBTB5, WDR43, LIFR, DIPK1A, MSANTD4, WWP2, PPP1R12B, TXNL1, FBXL5, UBXN7, RNF128, MGAT4A, RHOG, EIF4H, ANP32E, BTN3A2, DMXL1, ASXL2, RCCD1,
ZCCHC4, WNK1, ABCA1, FUBP3, MOSPD2, BTBD7, WTAP, PLEKHO2, INPP5B, SAP18, M6PR, CAAP1, SMCR8, FBXO45, NRBP1, UBE2D1, LATS1, AFF1, USP8, RLF, TLK1, CEP250, CLTC, SLC67A2, CLSTN1,
DNAJB1, UBE2K, ECT2, PHLPP2, PABPC1, RIF1, DUSP16, BAG4, NIPBL, PPM1A, PRKDC, VAPB, TSC22D1, OSBP, ZNF426, COPS2, SMARCA5, SYNJ2BP, ZNF827, KIAA1586, FKBP1A, NUP58, SURF4, TBC1D2B, FAM219B,
CNN3, NPC1, SEC11A, CXXC5, GPR157, ITPR3, ZC3HAV1L, DENND5B, ERH, STARD13, RPS23, ANKIB1, DCAF10, ZNF280B, LAMTOR5, KPNB1, REEP5, SGMS1, INO80D, DPP8, ACBD3, BMAL2, ETF1, AP3S1, USPL1,
DNMT3A, FMR1, DNAJB9, SERINC1, IKZF3, METAP1, MBNL3, AHSA1, BCL11B, FNIP2, LMBRD1, PHTF2, PHF1, HNRNPA1, TXLNA, DYNLRB1, INTS9, DPY19L3, NFAT5, SCAMP1, CCDC47, LYPLA2, ARHGAP12, HIRA, ABI2,
CENPN, WDR3, TTLL4, ACP1, NHLH1, SCYL2, UBE2W, PRKAA1, ZDHHC17, VEZT, HEXIM1, TBC1D15, NFATC2, MGAT5, TFG, SLC6A1, RBBP9, UBE2Z, RAB5B, VNN2, CRYBG3, NECAP1, LAMP1, NKIRAS1, SFT2D2,
PTPN1, KDM5B, MOB1A, SVIL, HLTF, SNTB2, GRAMD1A, ATRX, DUSP3, IQGAP2, ZNF704, RHOT1, HIF1A, CREBRF, TRIM44, GAPVD1, TMED2, SPTLC2, CUL4A, TMED5, ATG2B, C6orf62, SNX25, NUDT21, RAB11B,
NPEPPS, PDHX, NIPSNAP2, SHCBP1, ZNF410, GPR156, TPR, KDM2A, TOLLIP, OSGIN2, MLLT6, ARF6, WAC, RBM39, CYLD, COPB2, MMS22L, PSME4, CHD9, INTS14, ZNF680, TMEM9B, FRS2, MTF1, MYO9A,
GMPS, PPP4R2, ZBTB34, NACC2, RHEBL1, RAB18, EPB41L2, DUSP8, POLK, NAA30, MSH6, PDGFRA, ELOA, ADH5, ROCK1, NLN, ATP6V1G1, PRNP, ZMYM2, IKZF4, TM9SF3, COG5, GOLGA7, AKAP11, ATAD2,
ZDHHC9, TMEM156, NAA15, SRPK2, AGO2, STT3A, TOMM70, CLOCK, SMAD3, MGRN1, TGFBR1, GTF3C3, ETV1, SCD, WASHC4, POU2F1, HAUS8, PLAU, MFN2, ZNF207, STARD3NL, BTG1, YAP1, TIAM2, ANKH,
USP30, ADIPOR2, RASGRF2, PGAM1, ATP6V0E1, PBK, FCHO2, CDK19, PPARA, ADNP, RMND5A, HERC4, CERS6, FAM222B, FOXO1, DSEL, SPAG9, TIGAR, RPRD2, STK4, RNMT, MAPK13, GOLT1B, ABHD13, MAT2A,
ZNF292, RSBN1, ONECUT2, PPP2R5E, ANKRD17, WBP2, GXYLT1, WSB1, TRIM23, CNNM4, RETREG2, BIRC3, SMARCD1, ANLN, PUM2, H2AZ2, IRF2BP2, FNTB, LPGAT1, VCP, MRPS35, INTS6, RBM12, TGOLN2, PTK2,
VDAC1, SLC71A1, CTCF, BBS10, TUBB, MBD2, TCEAL1, ELF1, STK3, DCUN1D3, ZNF134, PFKFB4, RTN4RL2, TEX2, NAGK, OSBPL8, TTPAL, EIF4G3, CLINT1, HELZ, ANKRD50, HSPA4L, EIF5B, GATAD2A, ING4,
TNPO3, CCDC25, SEL1L, CYCS, PLEKHA3, MET, LMBR1, WWC3, IRF2, MAPK8, SNX16, NPLOC4, ZNF644, RAB30, U2SURP, VEZF1, EIF2AK1, TSC22D2, LAPTM4B, TBC1D14, FNDC3B, CPOX, PAM, EZR, ABL2,
GTPBP10, BIRC6, NAPEPLD, ST6GALNAC6, MIGA1, LLPH, DIP2C, ZNF138, PCNX1, SOCS5, PSMA4, TM7SF3, SAMD8, CYRIA, NSD3, PRR14L, CDC37L1, SNRPD1, LRRC8D, ARHGAP5, LRRC59, GNPNAT1, NR2C1, ELOVL5, SECISBP2L,
DPH5, MKRN1, CBX1, MALSU1, RAI1, CD2AP, INPP5F, GGNBP2, PTAR1, SC5D, CDC27, SZT2, MDH1, ZNF236, BFAR, MIER2, MIDEAS, TNFRSF21, FBXW2, KLF9, IRX3, SECISBP2, CELSR2, PCDHA9, OSBPL3,
ZC3H12C, BRPF3, USF3, SUCO, SIAH2, TRIM37, TASP1, ITPRID2, FHIP2A, IPO5, ZFP36L2, CDC42, TRIB1, NNT, HNRNPR, TET3, FGFR1OP2, PTK2B, SS18, GLCE, CRKL, TNKS2, WWTR1, NFYA, CNOT11,
SIKE1, MAPKAPK5, RICTOR, KLF10, ARHGAP35, CSNK2A1, NUFIP2, SMURF1, MCM3, PDIK1L, ANKFY1, UBA52, CBX3, SEMA4B, ELOVL6, RAD1, MSI2, SLC26A6, GNPDA2, AGO1, CNOT6L, PGBD4, TIPARP, USP24, PDIA4,
MAT2B, AKAP10, PYCR2, RNF145, ELP1, SETD5, KDSR, EIF4G2, GRPEL1, SPTBN1, BCL2L2, TRAF3, NCOA4, LARP1B, SAT1, HOOK3, HELLS, IVNS1ABP, ERG28, RTCA, RNF4, KAT8, TNFAIP1, NEDD4L, MAPK1IP1L,
LUC7L3, TES, XRN1, GPCPD1, ELK3, MYO19, EML4, DAG1, CAMSAP2, OGT, IPO8, TSPYL1, VPS13C, SUGP2, PPP3CA, PRKCB, EXOC5, ACAP3, COQ10B, CHRM2, SLC4A7, LGALS8, NUP153, XPO1, CTDSPL2,
APPBP2, PRKD3, GNB1, FAM169A, PHACTR4, FAM117A, HSPH1, ZNF107, NPM1, UHMK1, ARIH1, NHLRC3, MTLN, SNIP1, PCSK7, ZBTB10, SAAL1, CYBRD1, BICD2, NPAS2, RPN2, BTG3, SMAD7, GRHL2, BMP2K,
RIC8B, CCSAP, CALD1, BPNT2, PABPC3, PHF2, EIF4B, SLC30A1, C5orf24, TMCC1, C2CD2, SPOPL, GOLGA2, LGR4, ENSG00000270299, RBM25, SYBU, PIGG, IPO7, GTF2A1, UBR5, RPS6KA3, NEDD1, ARHGEF3, ENTPD4,
SMG1, ZMYM1, DPY19L1, ZNF445, COX10, YTHDF3, TPRG1L, BCL2, PPTC7, ARHGAP1, FBXO30, FZD6, UPF2, KIAA0232, RORA, MTMR4, PPP1R9B, SSH1, PEX13, EDEM1, IGF2R, CERS2, SNX18, KPNA4, CCNI,
RNF213, PNN, BICD1, UTP20, TVP23B, NHS, PIP4K2C, SLC9A7, EIF2S1, RASSF3, E2F5, ID2, ZNF805, NDRG1, MARCHF6, CR1L, CCDC93, MAP3K12, SPTAN1, DCUN1D4, B4GALT5, SINHCAF, TBC1D9, BRWD3, ARHGEF7,
BZW1, RFX7, DIP2B, SYPL1, RAD23B, OSTM1, HMGXB4, EID2B, WDR36, GNL1, VPS13D, RREB1, FBXW11, ZMIZ1, DNAJA4, MFN1, FAF2, ENC1, ARMH3, LIMA1, STIM1, LRCH3, LIN52, PCBP2, UGCG,
AKAP5, SDC4, AFTPH, PPP4R1, ATXN1, TM2D2, LONRF1, AGFG1, GTF2H3, MIOS, TENT4B, NAA50, PHIP, FAF1, GABRB3, DNAJB2, CCDC88A, ENAH, DYRK1A, CS, PSAT1, RB1CC1, HYCC2, ZFYVE26, HCLS1,
STX16, HERC1, LDHA, TCF12, ERBB3, MARCHF7, VPS26A, LRP1, SFXN5, ZNF148, ATP6V1A, CD200R1, ZBTB4, ALDH18A1, PUM1, MYH9, MRFAP1, MDM4, SEMA4G, TGFBR2, PLAA, RPS6, PDCD5, MED28, EPHB4,
CSE1L, MYO1E, SLC25A15, ADAM10, PURB, RHOC, API5, IGF2BP3, GLB1, LIPT1, DCBLD2, SPRY4, LLGL2, SMC4, HSPA4, VHL, BCAR3, CTNND1, HIF1AN, HRH3, BTG2, PCNX3, ZNF512B, CD46, NEK7,
ASF1A, ARL1, IRF9, ALG2, MTMR3, CHTF8, CHPT1, EGR3, HEATR5B, ARL4A, ZMYND8, ERP29, MAP3K2, MLLT1, HSD17B12, KRIT1, ZNF697, UCK2, SENP5, MTF2, NR4A2, CELF1, ATXN7L3, LCMT1, ARPC3,
CCNT2, MPLKIP, SIK1, PPP1CC, SNRNP200, FRYL, AVL9, RAB11FIP1, LTA4H, RNF103, SLC25A36, TNPO1, TAB3, WASHC5, AAK1, ARID1A, ARMC8, CNOT1, UBE3B, ZMPSTE24, KANSL1, USP16, ST3GAL1, PRPF4, CROT,
AP1G1, VTA1, TTYH3, ZBTB37, METAP2, CALM1, PDE4D, NUMB, AP3M1, TCP1, LMAN1, UBR1, TRAPPC14, LAPTM4A, ABCA5, GPBP1, THBS1, LEPROT, GPI, KPNA6, EXT1, USP32, SLC35B1, TRAPPC8, CCDC50,
CCPG1, PRDX6, CLIC4, CLIP1, SLC11A2, SRP72, ZNF714, APBB2, RIC1, EZH1, SLAMF7, GNPTAB, USP3, SPECC1L, ASAP2, YPEL2, MEF2D, SMIM14, LRRC57, GNS, TSLIG2, NCAPD2, WDR33, FBXO31, NCOR1,
RNGTT, MMP17, MTDH, SETX, UPF1, GBP3, TBCE, MRPS5, CLIP2, PALS1, DHCR24, C18orf32, MAP2K6, GRB2, RAPGEF2, MTIF3, FARSB, SPRED1, PSMA7, RNF19A, P4HB, RBM18, STAU1, RANBP2, CSNK1A1,
SEC62, NFIX, PRDM1, CPEB4, GIT2, TOR1A, ADCY6, HECTD1, IGF1R, PAPOLG, SERP1, POC1B-GALNT4, CFL2, SPPL2A, HBP1, VASH2, GDE1, PSMC2, ZNF484, CEP120, MAP3K4, EIF5, CCDC127, GTF3C2, SBNO2,
FAM117B, SEC16A, ATP10D, IQGAP1, TOP2A, TMEM161B, ZBTB11, PHLDA1, GOLGB1, SHANK2, REEP3, TMED10, CYTH1, NPAT, RBBP5, PIP4P2, USP15, RTN3, KPNA1, CTSA, RIMOC1, PPP1R12A, CFH, ZFYVE16, SLC2A3,
CDV3, URI1, DHX16, PIP4K2A, DYNC1LI2, GINM1, CHD4, SEC24D, HMGA2, PTBP3, MKI67, FBXL4, KDM5A, ING2, RUBCN, MIDN, MORF4L1, ZNF597, CPS1, KATNAL1, SLC12A6, PLSCR4, ULK1, CASD1, CNST,
AHCTF1, PAICS, BRIX1, KIF11, FBXO7, IFNAR2, RBM28, SNX30, RUFY2, LCOR, CRY2, FUS, RSF1, RNF216, ZBTB20, SLC33A1, ZNF791, NFYC, JMY, GAN, NSUN3, TRIM56, BICRAL, DHDDS, SLAIN2,
ZNF638, INPP5A, BCL10, SAR1B, RBPJ, TBK1, TAF4, LDLRAP1, TFAM, PANK2, FAM8A1, ATXN1L, OXR1, USP28, XPO6, CALR, HUWE1, LIN7C, HNRNPA3, SMAD4, DST, TRAPPC10, CDYL2, CMTM6, CCNG1,
DDX3X, PLAGL2, SASH1, TRIM33, STC2, USO1, SEMA7A

Targets supported by HITS-CLIP, PAR-CLIP, RNA-Seq (575):
PDE12, FAM13B, POLR1E, DEDD, TMEM18, SFMBT1, CPSF1, GTF3C4, OTUB1, MAF1, FGF2, CTTNBP2NL, PPP2R1A, DGKH, PSMD10, SPEN, TMEM147, BMP2, KLHL9, IRAK1, CSNK1D, TMEM168, REEP1, TIMM22, HS6ST2,
PBX1, DUSP2, E2F1, TFE3, INPP5K, PKNOX1, DCAF8, CAMTA1, PDRG1, TMTC2, MED12L, EIF4G1, TBCD, NF2, GATAD2B, SLC16A2, RPL37, SESN3, PHF12, MTCL3, EFNA3, DDX17, POLDIP2, DCAF1, DDX39A,
HNRNPA0, PBRM1, HNRNPAB, CEP97, GYS1, ANKRD52, CDK4, ATG2A, CD81, MRPL17, SLC35H1, ATP5MF-PTCD1, COX7A2, CHIC1, NR2C2AP, CRTC2, GOSR1, ILF2, UBAP1, BTF3, RBM14, KMT2D, SSR2, RAN, ANKRD29,
TCTA, DENND11, DDX56, ATF4, CSNK1E, SMARCD3, KBTBD8, MTMR9, RPS6KA6, SERBP1, CCT3, YOD1, ZNF618, MAP3K3, NPTX1, UBE2E1, CCDC71L, NUP205, WBP11, FASTKD4, FBN1, RGS17, EXPH5, CCND2, CGGBP1,
PTPN13, TYK2, BRD1, UBE2M, GCN1, RLIM, CCND3, SDE2, PLXNA1, ZCCHC17, FAR1, MYNN, FLOT2, HCFC1, USP21, RXRB, ELOVL1, IP6K1, CCT4, STRN4, SLC41A1, SNX12, PPP1R37, MAP2K2, NDFIP1,
RNF25, ZXDA, CASC3, LTAP1, CCT2, PSMB4, ZYG11A, LSM11, EHD3, ISG20L2, MFGE8, SRP9, HMOX2, GUCY1A1, PRKAR2B, GLO1, MFAP3L, PIK3R3, E2F3, UQCRC1, RASL11B, IMP3, EIF3F, TNIK, ZZEF1,
CAMTA2, ZNF711, TPBG, EXOC8, FBRSL1, VAMP7, NETO2, VAMP4, CDC6, ALDH9A1, ZNF275, C1QBP, RPA2, BUD23, MAP7, SH2B1, USP33, TFDP1, RRAGD, ANKRD33B, ALYREF, KIAA1191, RPS6KA4, ZER1, ARV1,
PHRF1, KIAA0513, FRMD6, KARS1, GPR137C, TAOK2, DCLK2, CBX6, PXDN, PGRMC1, ADPRS, KIF1A, RHOA, CAMK2N2, ANKRD13C, NIPSNAP3A, MID1, GPR63, GPR176, TMPO, HNRNPUL1, ZNF678, MRPL51, PRUNE2, RBM23,
LMBRD2, ALAS1, SFSWAP, INTU, ZDHHC3, TIMM50, PRKACB, CAPN15, TTC7B, TRIP6, ILF3, GPR180, CLPTM1, NDUFAF3, CSTF2T, CBX5, ATP6AP1, HIVEP3, EPHB2, DEF8, POLE3, JAZF1, G6PC3, RPF2, NDUFB11,
PSME3, GDF11, FLNA, PMAIP1, TCF4, ATP6V0D1, RBBP7, CPSF6, PFKP, MAPKAP1, ZNF608, TANC2, UBA1, MCM4, PPARGC1B, SLC45A4, U2AF2, CNOT12, FIGNL1, UBQLN4, USP54, SCML2, RBSN, RNF217, C21orf91,
TMEM65, EWSR1, KRR1, PRMT1, ATPAF1, DNM2, ZBTB39, INTS3, CAMKK2, SOX4, RPL18A, SLCO5A1, PYGO2, MYO3A, NIBAN1, SRSF7, USP36, COQ9, UBTF, ZNF71, SYNGAP1, RBM26, MRI1, POGK, SCYL1,
SCLY, TMEM109, MAPK7, SPPL3, PTPRD, LMBR1L, CCNE2, BCL11A, EPHA4, PDE10A, UBAP2L, SLC61A1, CDCA7, SFRP1, SUFU, SHMT2, CYB5D1, NUP210, PODXL, KLHL42, ZNF592, SFXN1, BNC2, GJC1, LRP12,
RNF123, STX1A, FBXO21, PHF23, CDC5L, RBM12B, FAM193B, TYMS, ALDH1A3, GNAI1, URB2, TLE4, CABLES1, PIP5K1A, ATP1B3, SLC16A7, SNAI2, GATD1, GRID2IP, IPO9, CAMK4, ACIN1, CASP2, PRPF38B, PKD2,
RUSC1, SLC4A8, GIGYF1, DYRK2, GJA1, RTCB, MARCKSL1, SNAPIN, RPS6KA5, GLE1, CMTR1, ESYT1, KBTBD6, FBXO28, NUP188, RBM15, CKAP2, ZBTB33, EEF1G, PTCH1, UNK, ERC2, NDUFB2, MORF4L2, PTOV1,
SESN2, TATDN2, EEF2, PDK3, TMEM200C, KLHL15, ZNF322, ACVR2B, FOXJ2, ADCY3, MKRN2, GABBR1, CD2BP2, GNL3L, FBN2, TLN1, SCRIB, ZBTB47, MAN1C1, GAS1, ADGRL1, DPYSL5, PTGFRN, SLC25A6, AFG2B,
SMC1A, NSD1, TMEM183A, PRKAG2, MRPS30, USP22, ACD, SEMA6A, TIMM17A, ANGEL2, SART1, PPP6R2, GPR37, TAF6, ZPR1, PTDSS1, ZBTB8A, CLIP4, TUBGCP3, XRCC2, PKM, RBM8A, CAPN2, VANGL1, GANAB,
DEGS1, TDG, SLC46A3, ZNF865, KIF3A, TANC1, SALL1, RACK1, MAPK8IP1, TBCC, CERCAM, WIPF1, URM1, SLC25A24, IQSEC2, BRF2, CACYBP, SLC7A1, JAGN1, SRSF2, TMTC1, NISCH, LYST, ISOC1, GDI1,
B4GALT3, NCLN, HMGB1, COL4A2, TTC9, PCLO, CAD, PRDM6, KMT2B, CREBBP, RAB35, EZH2, CYP2R1, RPP14, NBEAL2, MLXIP, PFKFB3, TENT5C, MAP3K5, FRMD4A, NR1D2, SRCAP, RNPS1, SLC4A2, DERL2,
TBC1D17, NXF1, MRM3, ITPKB, FAM199X, APEX2, MEF2C, ZNF200, SNX17, MAD2L1BP, PIGM, ARF1, GPD2, AKT3, PARP6, P2RY1, GPRC5B, CBX2, XRCC6, ZBTB21, ZC3H7B, TMEM54, MAPRE3, C1orf198, E2F2,
DNAJC11, SIRT7, ARHGAP42, GINS4, KCTD10, ACBD6, EPHA7, PDK4, HTR2C, HTATSF1, NOTCH2, HCCS, MIGA2, SACS, PTPA, LSM3, SPART, SETD1B, TRPS1, TTLL11, RACGAP1, OGFRL1, ATL3, SRSF3, HARS1,
ESPL1, PPP2R2A, MECOM, ASCC2, PCDH7, COX5A, DDX39B, SRI, SLC25A28, CELF2, KLHDC3, CLK2, XPO7, FRAT2, UBE2Q1, ATAD5, RAB40B, HNRNPC, PRMT5, SRRM2, ATXN7L1, RNF138, PI4KB, STK17B, TPGS2,
PRPF8, RRP8, EFNB2, USF2, ADSL, ZNF532, RBM3, PWWP2A, MAPK8IP2, SPRYD3, ID4, ZNF622, SLC29A2, SAMD12, PSMB6, PKIA, ZNF384, KITLG, TUBB4B, DAAM2, SDHB, CAV1, VSTM2L, RASSF5, ELAVL2,
TBC1D13, PLA2G4A, PTPRJ, RCHY1, BCOR, AMBRA1, ARHGEF18, PPP1R10, MRPS14, PHAX, MAML1, POLR3G, ZNF385A, SHROOM3, H2BC17, RPL12, SRSF1, CYTH3, DDX49, RECK, FYN, RBM15B, MPRIP, COX7C, TXLNG

Targets supported by HITS-CLIP, PAR-CLIP, Western Blot (2):
- ARID4B (AT-rich interaction domain 4B)
- MYLIP (myosin regulatory light chain interacting protein)

Targets supported by HITS-CLIP, RNA-Seq (1228):
HMG20B, ERGIC3, NDUFA8, NRCAM, NAT10, STARD8, JADE1, SYNE2, DPYSL3, INTS15, RASSF2, NUP93, PI4KA, IGFBP5, RIOX2, UBE2A, SPRN, MOCS3, CHURC1-FNTB, ATP6V0A2, APC2, ZXDC, SREBF2, VASH1, RASGEF1B,
MARCKS, ZNF721, WLS, PITPNM3, MRPL9, RASA3, ZNF398, MED26, TAF4B, RNF10, CRACDL, NUP62, ZEB2, NFASC, PCIF1, KMT5C, ZNF687, RBM5, TSPAN13, SENP3-EIF4A1, RTL8B, SPIN4, UNC5A, SOX21, DNAJC8,
PIAS3, TRIM27, ZNF598, PDZRN3, SCUBE1, ZNF184, CACNB1, ENTREP2, ASPHD2, GLCCI1, LRATD2, RNASEH2A, IRS2, LDLRAD3, EYA1, MYPOP, ACE, NT5C1A, DUS4L-BCAP29, KCNJ12, USP19, INTS5, AAMP, NEFM, DYNC2H1,
CHGA, NCDN, CAMK2B, COPS4, ASPNAT, CDKN1C, TWSG1, FUNDC2, DACH2, FMNL3, SMARCA4, PRRC2B, GHR, RTL6, ANKRD44, ADISSP, ARMCX2, ABCA3, DNAJC6, CUX2, PPA2, MAMLD1, CACNA1B, LEMD3, AMPH,
CNTNAP3, TBL2, SH3GL2, NECAB1, GNAO1, BBS1, CENPT, CNTN1, PAIP2B, CYFIP2, AATF, THEM6, GTF3C1, WNT10B, SEZ6L2, BEX3, ATXN7L2, KIAA1549L, RGS7, PPP1R3B, HHIP, SLC39A1, BCORL1, CHST2, CALHM2,
ABCG1, BCAP31, WNT5A, APH1B, POU6F1, SEMA4D, WDR6, SCN8A, PCDH9, RRP7A, PCDH17, XAB2, INCENP, CEP89, DHX30, EMILIN2, TADA2A, FBRS, RABIF, DCHS1, ARMC10, MAU2, YPEL1, DMAP1, GGT7,
WDR17, SPRTN, APBA1, MED16, INTS6L, MEGF8, PTPRZ1, FGFR2, NMRK1, EML5, ST6GALNAC6-1, ARHGAP20, MAPK4, DDX51, RTN1, COL25A1, TMEM158, SPSB3, ATP6V0C, BAHCC1, SLC9A6, NOS2, ELOVL4, GTF2H5, DHX38,
LMF1, NDUFA9, PIGK, TUBA1B, MBOAT2, PPP2R3A, DYNC2I1, MED24, PKNOX2, CD99L2, RPL13, COL3A1, PRICKLE1, NOVA1, AP3S2, PDAP1, SLC6A17, POU3F3, NLGN3, PAQR5, BTBD6, WNK3, ZBTB48, NOM1, PSMC3,
RAB40C, DNAL1, RNF150, PREX1, CYP26B1, ADAM11, DNAJC12, SIN3B, MED12, ARHGEF9, TRMT13, GRAMD1B, FOXP2, RFTN1, UBIAD1, LAMA4, FJX1, DHX37, FHL1, RUFY1, GALNT16, COPS3, CIBAR1, CDC14A, POLRMT,
LAGE3, FEM1A, RPUSD3, PCDHGC4, FBXO10, TLCD3B, CTSF, POLR3C, ITGA7, ZDBF2, SYT17, NKX3-2, ARHGAP39, CTU2, KSR2, YTHDF2, PCDH1, ATG4D, IGSF9B, UBQLN2, AFF2, COL4A1, SRGAP3, MYOM2, CUEDC2,
ARAP3, STC1, SMAD9, FOXG1, TMX2, EGLN2, IGHMBP2, NME1-NME2, SIRT2, MCM3AP, HMGB3, RBMXL1, WDR83OS, NKX6-1, RNPC3, MYCBP2, SSBP1, SLC12A2, SNPH, BLTP2, COL1A1, APH1A, TRIM28, HOPX, IQCJ-SCHIP1,
MON1B, SEMA3C, DTNBP1, PDE1B, RUSC2, FOXF2, ATP5F1B, GNAL, ILDR2, SLC44A5, MTCL1, DUSP14, AQP1, RASAL1, TC2N, JAG2, KIAA0040, SARS1, TCTN2, ZNF596, C14orf132, FAT3, PSMD8, VCAN, GPRIN1,
RBX1, FAU, TMOD2, C11orf96, ATP6V1F, TENM3, INSIG1, SETBP1, UCHL1, UROD, HEY2, DDX28, FLT1, BEND3, EIF4A1, WDR13, ADGRL3, MON1A, TMEM237, NDUFAF4, CARMIL2, DGCR8, DYRK1B, CC2D1B, GAD1,
RPS28, CASKIN2, NDUFB4, CEP290, ARHGEF10, PTBP1, ACOT8, APBA2, PARP8, GPM6B, CTIF, MESP1, RYR1, PEA15, PRDM16, PMVK, HACL2, LRP2, NDUFAF2, TMEM132A, B3GALNT1, PPM1E, LARS2, TIAM1, TBC1D19,
LGI2, BCDIN3D, EIF4E3, PIGS, DKK3, ZBTB9, EPHA5, MSL3, ELMOD1, MRPS2, ARL4C, ULK2, UBE2QL1, NBEA, PUS1, TFCP2L1, MB21D2, PTPN23, DOLPP1, TIMCC, SLIT1, MRPL1, ODC1, GTF3A, NTRK2,
RAB9A, LINGO3, AGK, GPAA1, TMEM219, ZBTB16, AP2S1, GNB4, CA8, CDK5R1, NOSIP, SH3GL3, EPHB1, MDFIC, RPL5, SNUPN, ATP2A3, TAF10, CMTM7, RPS3, ZNF320, IAH1, SRSF8, SLC25A37, IFT56,
ANKMY1, TMEM178B, GNG2, STXBP5L, RBM22, DERPC, RPAP2, FGFR1, DCLK1, BIN1, PAPSS2, SPINDOC, IDH3G, COL14A1, MVD, MTHFD1L, LPCAT2, HEATR3, DNAJB5, FA2H, LEPR, NEFL, NAV1, CRBN, ST7L,
STX10, GPR155, ABCC8, SMG9, ADAMTS1, CLPB, RBFOX3, THSD4, GAP43, TEX15, RNF182, ZNF620, H1-2, ZNF462, GABRA3, UPF3B, AUTS2, PRDX5, METTL2B, ITGA9, IGFBPL1, CDC25A, BLM, ZNF324, ENOX1,
CLVS2, IMPDH1, BACE2, ACVR1C, CITED2, EBF3, NRDE2, NCAM1, DCTN2, AMPD2, DOCK3, CCAR2, ZNF646, BTBD9, IBA57, MCAT, MAP3K6, PARD3B, NAP1L3, GULP1, MRPL21, SOX8, ZNF142, ZDHHC8, IFT25,
NRP2, FAM120C, KCNQ5, UTP18, ATRNL1, UST, LCMT2, ARHGEF37, SLC1A3, C8orf82, ANKRD6, KIAA0930, LHX2, CACNA1C, SLITRK5, TMEM231, FARS2, PACSIN1, LTBP1, PGBD5, SYNGR2, KIF18B, C3orf80, SIPA1L2, ZRSR2,
SEC61A2, TNK2, TNC, OSBP2, TBC1D31, SV2A, DACH1, ATP6V0A1, SLC17A7, TSHZ1, RETREG1, UQCRFS1, SLC37A1, TTYH2, PSD, ARHGEF4, ACSL6, B4GALT2, SEMA4F, PSMB2, PITX1, CHMP1A, SCRN3, HK1, MAP7D3,
MRTFA, NR2F1, C3orf18, KAT2A, GFOD2, DR1, DENND2A, PI15, MCUR1, AMOT, DLX5, ERBB4, CDK2, SH3BP5, ADCY1, SEMA6D, SMAD6, TRPM6, CDK14, CAMKV, EHMT1, SSBP3, DENND6A, RRP1B, MDGA1,
AFF3, ZNF736, UBE2I, RIMS4, FZR1, MAML3, RMP24, PSMD4, DMWD, EFTUD2, GPRASP2, ZNF775, VPS18, KCNQ2, ELAPOR2, SMDT1, ATP5MG, NRN1, PRELID3B, SYNPO, MAP3K21, NDUFB9, KIF6, PHF21B, GRID1,
SNAP47, RAF1, SDF2L1, HS6ST3, CD47, MGAT3, GATA6, DYNC1I1, EOMES, RELA, SLC25A46, ZNF783, TMEM259, TRIM52, CACNG8, MAGEE1, ARHGAP23, FMN2, NFRKB, DCAF15, CFAP44, METTL6, KIF5C, HECA, CHST11,
PEX26, RPL27, MMP16, PPP1R8, ADAM23, MINAR1, JAM3, ENPP4, SCD5, STEAP3, EDIL3, PHGDH, RNF115, COQ5, PINK1, CDK10, TYRO3, RNF130, MAFB, ZNF568, ETFRF1, SMYD5, RAPGEF4, SGPP2, EIF5AL1,
SLC4A4, PRSS12, POLE, APLP1, KCNK12, TBC1D9B, USP20, ZRANB2, HES5, OSBPL6, GPRIN3, ZNF205, PDCD6-AHRR, B9D2, GRIK4, LRRC4, NEUROG2, PNMA8A, RARB, RAB6B, PXMP4, UFSP1, PITPNM1, DYNC1LI1, KLF12,
PLS3, FADS3, BRSK2, ADGRB2, MKNK1, KMT5A, GBA1, UNC5C, PMEPA1, GRIN1, MEX3B, ARL2, FOXF1, MAEA, TERF1, MBOAT7, PCDH19, UBE2O, CABIN1, KIF24, SFPQ, RRAGC, GPR27, DCTN3, NTHL1,
INSM1, MCTS1, BHLHE41, PEX19, PORCN, ALDOA, CUL4B, ORMDL2, VPS26B, CADM2, SLC36A4, LSM7, SCFD2, ZNF703, ZNF880, NAT14, PRPF38A, SUPT5H, SSBP4, CDCA7L, RIMS2, MRPL16, ARHGAP19, RBM20, PLCG2,
GAREM2, ZNF749, TUBA1A, GUCY1A2, IPO13, ABRACL, IMPACT, ALCAM, GABBR2, NT5M, SSBP2, MPPED1, TRAPPC5, ADD2, ZC3H18, SHANK1, TBCB, ANK3, PITRM1, B3GAT2, PLCE1, LPAR1, ST6GALNAC3, CPT1C, CAMKK1,
GOLM1, SLC35F2, ACTN2, PIANP, CEP135, TSPYL2, RAB3C, YWHAE, MANEAL, CFAP36, QRICH1, TDRKH, LPXN, AGL, EMC8, HDGFL3, GSPT2, SLC35A4, KCNC1, SLC19A3, KHDC4, ATF7IP, ARPC4, PAXIP1, MED29,
MATK, PDZD2, MMP24, DAZAP1, IGSF3, TRIM26, HIRIP3, NENF, ID3, ORC5, PARVA, SGCB, ADCYAP1R1, LRP1B, FAM171A2, NME1, STAG1, SP2, DIRAS1, DTWD2, TBXAS1, RIMKLB, NELL2, NEO1, SUSD4,
ARHGDIA, TMEM145, PARM1, YAF2, MN1, SLITRK3, KIT, ZBTB7C, HDAC9, ARMCX5, PSMD13, NSFL1C, RBFOX2, GALNT11, ABCA2, FANCA, TENM4, ADCY5, METTL16, FBL, ATP12A, GSK3A, ADGRB1, ARRB2, DDB1,
TBC1D32, NLGN1, UQCC3, SLF1, AHNAK2, RSPH3, SPTB, ATG4C, RTN2, IDS, UROS, PNMA2, TM2D3, SLC8A2, COL6A2, CDC37, NKRF, BCAS3, LRRC4B, DNM1, MAN1B1, OSBPL5, ARF3, GALC, SPTBN2,
APPL2, SCAP, MCTP1, SLC25A5, AARSD1, PIK3R2, NDNF, WRAP53, TSPAN5, RCAN2, CRISPLD1, PPP2R2C, TBC1D7, BSN, HEY1, TRAF6, H3C2, LRCH4, SRSF12, HPSE, ANKRD63, DCPS, NOTCH2NLC, FOXC1, DESI1,
KBTBD4, BCL7A, AARS2, MAN2B1, WASF1, DISP1, SP8, RASGRP1, ARNT2, H2BC5, UBN1, IL17RA, CSK, ZZZ3, PLEKHJ1, ZNF503, LONRF2, RASGEF1A, TUB, BRD2, SLC25A1, METTL26, ZNHIT6, ACOT11, CCSER1,
TPPP, ZNF461, MIEF1, SEL1L3, CAND2, SLC30A4, RORB, PELI2, DIS3, THOP1, GPRASP3, NUDT10, ULBP2, SALL2, MRPL20, CHD3, ATP9A, NCS1, PDF, KIF21B, SF3B3, MARK1, OXCT1, ZDHHC1, SLC9A3,
RNF14, CHST10, HMOX1, PLAGL1, ACO2, CACNA2D3, RNF125, FAM241B, PUF60, KTI12, NR2F2, DISP2, POP4, RAB39A, CXXC4, HPCAL4, AKAP6, TMEM150C, EPB41L3, KLF2, JAM2, MUL1, FEZ1, ACTR5, DNAJC18,
KAT2B, MIPEP, TTC39A, LAS1L, DUSP1, CEP85L, MAP9, METTL2A, RAB36, ARHGEF26, SSTR2, MAP1A, PAK3, PAG1, ATP6V1G2-DDX39B, ATP1A3, AP5B1, MCM7, PHF6, OAZ1, TPM3, SULF1, KIF26B, MMGT1, GAREM1,
FOXO3B, CHAF1A, PIGQ, STXBP1, POLR2E, BAHD1, SNX11, HNRNPD, CDHR1, RMND5B, LRPAP1, NBPF19, ASXL3, TPCN2, NEURL1, ISY1, FAXC, PGAP4, FLNC, SLCO2A1, RYR2, MRPS15, PITPNA, RASD2, WBP1,
PRPF3, SMARCC1, E2F7, HTD2, SLC22A17, ZNF786, NSG1, VPS45, SLC8A1, DET1, HOXB13, ARL6IP4, BRD3OS, NUP133, MRPS33, TSC2, DSC3, NUAK1, FSTL1, CBLL1, DNAI4, ZNF574, GREB1L, RALGPS1, CACNA2D1,
BCR, ADAMTS9, RIMKLA, KIRREL1, MELTF, AKAP8L, CA2, TUFM, GAK, PCDHGC3, ZSCAN18, KCTD12, RTL10, DBN1, NTN1, SPON1, EFR3B, ZNF282, KLF5, EXOC3, PPP1R7, ACTR8, PHF20L1, RTN4RL1, TBC1D10B,
OTUD7A, TSHZ2, NDUFA7, EXOSC5, PPP5C, SLC25A27, ERI3, SGSM2, MCUB, TMEM108, NRXN3, SYT1, ITGA8, VIM, SLC12A5, CCDC184, ADGRB3, NDUFA1, TRIM32, TJAP1, PRMT6, FAM171B, DFFA, GABPB2, MYB,
PHKG1, INTS1, TTLL7, SMYD4, PFKM, RBMS2, INPP4A, RHOBTB2, LRRC28, THAP7, TMEM67, CHMP7, BACH2, INTS7, FIS1, TCF3, LMF2, FLII, DNAJB12, DPH1, GATC, NSMCE3, HECW2, EMB, GNB2,
ALPL, VANGL2, MKX, AHRR, MICAL2, CSTPP1, NRGN, FXYD6, MCOLN1, CA11, GAS7, HADH, BICC1, BMP6, PWWP3B, SNAP91, CNTNAP2, SCRN2, DUS2, DOCK9, VAMP2, CCNC, TMSB10, ARAP2, FGD1,
H4C3, TTC19, CUL1, PDXP, RRP1, NTPCR, ZBED4, ZNF358, PCNX2, PCYOX1L, YARS1, RIC8A, SLIT2, TRO, GPC4, EFCAB7, MTMR7, BPGM, BRPF1, WDR73, CIZ1, DLK2, SEMA3D, NDRG4, PITPNB,
EPHA6, SPIN1, CCT7, DDX23, APEH, TIPRL, WIZ, SH3BGRL, UNC119, ASB8, EMP3, NOL4, USP38, GLI3, CYB5R4, PRKAR2A, NOTCH3, LRRC49, ZFHX4, SPECC1, DPM3, NOVA2, C8orf33, CDH3, ASIC1,
PHKA1, PALLD, FBXL14, YJU2, SLAIN1, MVK, ZNF467, LIMCH1, GPM6A, EIF3D, FASN, RRP15, CDK16, WDR5, ZNHIT2, COX7B, POU3F2, FAM124A, LEF1, KLHL22, BMPR1B, DENND2C, TARS2, CSPG4, ADGRV1,
AP1B1, CHMP2B, ATP13A1, CYB5R1, ZNF581, TPI1, PGS1, CUEDC1, WDR44, EXOSC9, TCF25, TFPI2, CRTAP, PAF1, AFAP1, EDNRB, FBXO33, RNPEP, TRRAP, EFNA5, S1PR3, TIMM10, CAMK1D, PPP1R3F, PREX2,
SLC33A2, DOCK8, CDH12, ZNF692, ARHGAP44, DOCK11, TOP3A, EIF3B, CEP295, RGMA, KIAA0408, POPDC1, ZNF428, TBC1D25, AMIGO1, PELI3, TMCC2, WWOX, MACROH2A1, C4orf46, SH3RF3, GPSM1, TEX14, NOTCH1, DCTN1,
DDX20, VPS4A, CCDC3

Targets supported by PAR-CLIP (671):
ABCC1, ABCC3, ABHD18, ACBD5, ACTR1B, ADAM28, ADAT2, ADCY7, ADGRF4, ADPRH, AEN, AHNAK, AHR, AKAP8, AKIRIN1, ALG11, ALG8, AMER1, AMIGO2, AMPD3, ANKRD13D, ANKRD46, ANKRD9, ANO10, ANTXR2,
ANXA4, ANXA9, AOC2, AP1G2, AP1M2, AP4S1, APEX1, APOBEC3G, APPL1, AQP3, AREL1, ARHGEF2, ARHGEF28, ARL15, ARL5A, ARLN, ASPH, ATAD1, ATF7, ATF7IP2, ATG16L1, ATG5, ATP13A3, ATP1B1, ATP5F1A,
ATP5PB, ATP6V0A4, ATP7A, ATXN7-1, AZIN1, B3GALNT2, B3GNT2, B3GNT3, BACH1, BARD1, BET1L, BLCAP, BLNK, BLOC1S3, BLOC1S6, BMPR1A, BNIP3L, BTN3A3, BUB1B, C11orf58, C2orf15, C6orf136, C6orf163, C8orf76, CADM1,
CARD8, CBL, CCAR1, CCDC14, CCDC141, CCDC82, CCDC88C, CCN1, CCNA2, CCNG2, CD226, CD274, CD37, CD48, CD69, CD80, CDC40, CDC42SE1, CDH18, CDK1, CEBPB, CEBPZOS, CENPE, CEP43, CES2,
CFHR3, CGAS, CHML, CHRAC1, CHST3, CHST9, CHSY1, CIC, CILK1, CKAP4, CLDN11, CLDN12, CMKLR1, CMPK1, CMTM3, CNIH1, COA8, COG3, COG8, COL19A1, COLGALT1, COMMD3, COPS7B, COQ2, COX7A2L,
CPA4, CPNE8, CRAT, CRB3, CREBZF, CRK, CRYZ, CSF2RB, CSRNP2, CSTF1, CTDSP1, CTHRC1, CTSC, CTSL, CUL9, CXCL5, CXCL6, CYP27A1, CYP4F3, DAZAP2, DBNDD1, DDIAS, DDR1, DENND1C, DHX32,
DHX8, DIAPH3, DNA2, DNAJB4, DNAJB6, DNMT3B, DONSON, DPAGT1, DPM1, DROSHA, DUS4L, DUSP5, DVL3, DYNLT1, E2F8, EBNA1BP2, EBP, EDA2R, EDRF1, EFS, EGLN3, EIF2AK2, EIF2D, EIF2S2, EIF3E,
ELF2, ELK4, ELMO2, ENSG00000258881, ENSG00000263020, ENSG00000285382, ENTPD2, ENTPD5, ENTPD6, ERAP2, ERCC4, ERGIC1, ERGIC2, ESR1, ESRP1, EXOC7, EXOSC10, EXOSC6, F2RL1, FAM13A, FAM20B, FAM217B, FAM234B, FAM86C1P, FANCD2,
FASTKD5, FBLIM1, FBXO22, FBXO3, FBXO41, FCF1, FCMR, FCRLA, FECH, FEZ2, FGL2, FICD, FIGN, FIP1L1, FIRRM, FKBP7, FNIP1, FSD2, FTH1, FUCA2, FXR1, FYRD1, FZD5, GCA, GCNT2,
GDI2, GEN1, GGA3, GINS1, GIPC2, GLRX5, GLT8D1, GNAQ, GNB5, GNE, GOLGA8B, GOSR2, GPAM, GPATCH2, GSE1, GSTO2, GTPBP2, H3-3B, HBE1, HDAC2, HIBCH, HIST1H3B, HLA-B, HLA-DQA1, HM13
